microRNA set: mir-4716
Organism: Homo sapiens
Source: miEAA, miRBase Family precursor

microRNAs (1):
hsa-mir-4716
